RIOK3 (RIO kinase 3)
Homo sapiens, KEA3, STRING library

Content: functional partners from STRING

Associated proteins (543):
A1BG-AS1, AATF, ABCA1, ABCA10, ABCA12, ABCA13, ABCA2, ABCA3, ABCA4, ABCA5, ABCA6, ABCA7, ABCA8, ABCA9, ABCC3, ACO1, ACSS3, ACTC1, ACTN2, ACTR1A, ACTR1B, ACTR2, ACVR1B, ACY1, ADARB1,
ADISSP, AKT1, ALAD, ALG13, ANAPC10, ANAPC7, ANKZF1, ANXA11, ANXA2R, ARHGAP29, ARHGAP39, ARL4A, ATAD3B, ATP12A, ATP6V1C1, ATP9B, AZI2, AZIN1, AZIN2, B3GAT3, BAGE5, BANP, BLK, BMS1, BNIP3L,
BOP1, BPGM, BRD2, BRINP1, BRIX1, BUD23, BYSL, CA9, CACNB2, CALCOCO2, CAMKK1, CARHSP1, CARM1, CASP10, CASQ2, CCDC22, CCDC50, CDC42, CDC42BPB, CDK5RAP1, CDKAL1, CEBPG, CEBPZ, CHIC2, CHM,
CHML, CHMP5, CHMP6, CIDEC, CIITA, CKAP2L, CLCA1, CNKSR1, CNOT12, CNPY3, CREB3L3, CRTAC1, CSNK1A1, CSNK1A1L, CSNK1D, CSNK1E, CSNK2A1, CSNK2A2, CSNK2A3, CSRP3, DAPK1, DCAF13, DCLK2, DDX3X, DDX46,
DDX47, DDX49, DDX52, DDX60, DDX60L, DHDH, DHPS, DHX29, DHX36, DHX37, DIAPH3, DKC1, DNAJB1, DOK3, DUSP10, DXO, EBNA1BP2, EDA2R, EGF, EIF1AX, EIF2S2, EIF3H, EIF3J, EIF4A2, EIF5,
EIF5B, ELP3, EMG1, ENC1, ESF1, FAU, FBL, FBXO17, FBXO34, FCF1, FGB, FHIT, FOXD2, FOXO3, FOXP1, FTSJ1, FTSJ3, FXR2, G6PC2, G6PC3, GAGE1, GAK, GALNT7, GAPDH, GAPDHS,
GAR1, GATA1, GBP3, GDF10, GEMIN2, GGA3, GGT7, GMPR, GMPS, GNG3, GPATCH4, GPD1L, GPN1, GRWD1, GSPT1, GTPBP2, GTPBP4, GYS1, GYS2, HCN4, HDAC2, HEATR1, HGH1, HNRNPK, HSPBP1,
ICMT, IFIH1, IFRD1, IFRD2, IL3, IMP3, IMP4, ING3, INPP5A, IREB2, IRF3, JPH2, JUP, KAT2A, KAT2B, KCNE2, KCNE5, KIR2DL4, KLC2, KLC3, KLHDC4, KRI1, KRR1, LDB3, LETMD1,
LIG1, LIG3, LIG4, LMO2, LRGUK, LRRC8C, LRRC8D, LRRK1, LTV1, LYAR, MAK16, MAN1C1, MAP3K12, MAP3K4, MAP3K9, MAVS, MB21D2, MBNL2, MBNL3, MBP, MDN1, MED20, MED6, MEMO1, METTL1,
MGMT, MKNK2, MPHOSPH10, MPHOSPH8, MPI, MPZL2, MPZL3, MRM2, MRTO4, MSRB3, MTIF2, MTR, MTUS1, MTX1, MXI1, MYBPC3, MYCBP, MYCBP2, MYO18A, MYOZ2, NAT10, NAV3, NGDN, NIFK, NIPAL4,
NLE1, NMD3, NOB1, NOC2L, NOC4L, NOL10, NOL11, NOL6, NOM1, NOP14, NOP2, NOP53, NOP56, NOP58, NPAT, NRBP1, NSUN5, NUAK1, NUAK2, NUDT4, ODC1, OR4N5, OR51G1, OSGEP, OSGEPL1,
OSGIN1, PABPN1, PAFAH2, PAK1IP1, PARD3B, PARP9, PCGF6, PDCD11, PDIA4, PDLIM3, PDPK1, PELO, PES1, PFN2, PHF21A, PHKB, PINX1, PIP4K2B, PIP5K1C, PKP2, PLA2G4C, PLA2G7, PLCXD2, PLEKHM3, PMPCB,
PNMA8B, PNO1, POLR1D, POLR1E, POLR1F, POLR2B, POLR3D, POLR3F, PPAN, PPIA, PPM1A, PPP1CB, PQBP1, PRKAG2, PRKCI, PRKD2, PRKX, PRMT5, PRPF31, PRPF38A, PRTFDC1, PSMA7, PSMA8, PSMC3IP, PSPH,
PTGR1, PUM3, PWP1, PWP2, QPRT, QSER1, RAB18, RAB2B, RACK1, RANBP2, RANGRF, RASSF3, RBM19, RBM28, RBM5, RCHY1, RCL1, RFFL, RGS17, RGS7BP, RIDA, RIOK1, RIOK2, RNASEH2A, RNF11,
RNF125, RNF130, RNF135, RNF185, RNF26, RPF1, RPF2, RPL24, RPL27A, RPL30, RPLP0, RPP14, RPP21, RPP25, RPP30, RPP38, RPP40, RPS10, RPS11, RPS12, RPS13, RPS14, RPS15, RPS15A, RPS16,
RPS17, RPS18, RPS19, RPS2, RPS20, RPS21, RPS23, RPS24, RPS25, RPS26, RPS27, RPS27A, RPS27L, RPS28, RPS29, RPS3, RPS3A, RPS4X, RPS5, RPS6, RPS7, RPS8, RPS9, RPSA, RRP1,
RRP12, RRP1B, RRP36, RRP7A, RRP8, RRP9, RRS1, RSL1D1, RSL24D1, RTCA, RTCB, RWDD1, RWDD4, SBK1, SCN4B, SCN5A, SDAD1, SEC11A, SEC11C, SEL1L3, SERPINB10, SETD9, SF3B1, SF3B2, SF3B3,
SGCA, SGCB, SGCD, SGSH, SHROOM4, SIL1, SLC20A1, SLMAP, SMG1, SMTNL1, SNAI2, SNRPD1, SNRPD2, SNU13, SPO11, SPTA1, SPTBN1, SRSF1, SRSF5, SURF6, SYNE2, TAF1C, TAF5, TAF9, TAFA5,
TANC1, TBK1, TBKBP1, TBL3, TCAP, TCF15, TGDS, TLCD4, TLK2, TMC8, TMCC2, TMEM176B, TMEM184C, TMEM79, TMOD3, TP53RK, TP63, TP73, TPM4, TRAPPC10, TRIB3, TRIM25, TRIM58, TRMT1, TRMT10A,
TRMT10B, TRMT10C, TRMT1L, TRMT61A, TRMT61B, TRUB1, TRUB2, TSR1, TSR2, TTC12, TTC27, TTLL7, TUFM, TXNL4A, TXNL4B, TYW3, U2SURP, UBC, UBXN11, UMPS, UNC119, UNC119B, UQCC3, UROD, USHBP1,
UTP11, UTP14A, UTP14C, UTP15, UTP18, UTP20, UTP23, UTP25, UTP3, UTP4, UTP6, VAMP5, VAMP7, VPS26C, VSIG10, VWA8, WDR26, WDR3, WDR33, WDR36, WDR43, WDR46, WDR55, WDR7, WDR74,
WDR75, WDR77, WRAP53, XKR4, XPNPEP2, XPO1, XPO7, XRCC3, XRCC6, YARS1, YARS2, ZC3HC1, ZFYVE27, ZMAT3, ZMAT4, ZNF236, ZNF346, ZNF35
